PVN
Caenorhabditis elegans, WormBase anatomy annotations

Neuron class of two interneuron/motor neurons, posterior ventral cord, few synapses.

Identifier: WBbt:0008275
Parent terms: is a interneuron; is a motor neuron
Child terms with annotated genes: PVNR (32); PVNL (32)

Genes expressed here: enriched, WBPaper00061651 (93):
- W05E10.5 (GATA zinc finger domain-containing protein 14-like)
- cubn-1 (Cubilin homolog)
- T24D5.2 (DUF38 domain-containing protein)
- R02E12.12 (RING-type domain-containing protein)
- twk-10 (Potassium channel domain-containing protein)
- glb-18 (Globin domain-containing protein)
- F34D10.4 (C2H2-type domain-containing protein)
- T05C1.2 (Protease III)
- exp-2 (BTB domain-containing protein)
- Y6B3B.7 (Activin_recp domain-containing protein)
- F43C9.2 (Calmodulin;EF-hand domain-containing protein)
- glb-19 (Globin domain-containing protein)
- lim-7 (LIM/homeobox protein lim-7)
- slc-17.2 (putative transporter slc-17.2)
- nlp-1 (Neuropeptide-like protein 1)
- nlp-51 (Neuropeptide-Like Protein)
- T19C3.3 (uncharacterized protein)
- nhr-95 (Nuclear Hormone Receptor family)
- fnci-1 (FANCI helical domain-containing protein)
- zfh-2 (Zinc Finger and Homeobox;Zinc finger homeobox protein 4;Zinc finger protein)
- smu-1 (Smu-1 suppressor of mec-8 and unc-52 protein)
- R02D5.1 (GATA-type domain-containing protein)
- Y67H2A.9 (pseudo)
- F22F4.4 (uncharacterized protein)
- lgc-4 (Ligand-gated ion channel 4)
- nep-2 (Neprilysin-2)
- rnp-9 (RRM domain-containing protein)
- twk-49 (Potassium channel domain-containing protein)
- Y97E10C.1 (uncharacterized protein)
- gly-12 (Alpha-1,3-mannosyl-glycoprotein 2-beta-N-acetylglucosaminyltransferase)
- daf-12 (Nuclear hormone receptor HR3;Nuclear hormone receptor family member daf-12)
- glb-13 (Globin-related protein glb-13)
- F57C9.6 (G-protein coupled receptors family 1 profile domain-containing protein)
- T19E7.6 (SCP2_2 domain-containing protein)
- dbt-1 (Lipoamide acyltransferase component of branched-chain alpha-keto acid dehydrogenase complex, mitochondrial)
- acr-5 (Acetylcholine receptor subunit alpha-type acr-5)
- C34B4.3 (G_PROTEIN_RECEP_F1_2 domain-containing protein)
- pdf-1 (Pigment dispersing factor homolog pdf-1)
- VM106R.1 (BTB domain-containing protein)
- R107.2 (ATP-dependent (S)-NAD(P)H-hydrate dehydratase)
- sem-4 (Spalt-like protein sem-4)
- glb-3 (Globin domain-containing protein)
- T05C12.11 (uncharacterized protein)
- nssp-86 (neuronal small secreted protein)
- flp-9 (KPSFVRF-amide 2)
- sms-1 (Phosphatidylcholine:ceramide cholinephosphotransferase 1)
- tmc-1 (Transmembrane channel-like protein 1)
- des-2 (Acetylcholine receptor DES-2-like protein;Acetylcholine receptor subunit alpha-type des-2)
- atg-2 (Autophagy-related protein 2)
- kvs-5 (BTB domain-containing protein)
- unc-3 (Transcription factor unc-3)
- rpy-1 (43 kDa receptor-associated protein of the synapse homolog)
- Y51H7C.3 (Lzipper-MIP1 domain-containing protein)
- F29B9.5 (Thioredoxin domain-containing protein)
- glb-10 (Globin domain-containing protein)
- istr-1 (IST1 homolog)
- tig-2 (TGF-beta family profile domain-containing protein)
- deg-3 (Acetylcholine receptor subunit alpha-type deg-3)
- K07C11.7 (Calcineurin-like phosphoesterase domain-containing protein;UPF0046 protein K07C11.7)
- add-1 (Adducin-related protein 1;Class II aldolase/adducin N-terminal domain-containing protein)
- arrd-6 (Arrestin C-terminal-like domain-containing protein)
- ugt-50 (Putative UDP-glucuronosyltransferase ugt-50;UDP-glucuronosyltransferase;glucuronosyltransferase)
- flp-22 (SPSAKWMRF-amide 3)
- linc-104 (ncRNA)
- E02A10.3 (EF-hand domain-containing protein)
- nlp-12 (Neuropeptide-Like Protein)
- Y34B4A.10 (aECM cysteine-cradle domain-containing protein)
- ikke-1 (Inhibitor of nuclear factor kappa-B kinase epsilon subunit homolog 1)
- rrc-1 (GTPase-activating protein rrc-1)
- mab-9 (T-box protein 12)
- ZK470.1 (Mpv17-like protein 2)
- lgc-49 (Ligand-Gated ion Channel)
- sqt-3 (Collagen triple helix repeat protein;Cuticle collagen 1)
- npr-22 (Neuropeptide receptor 22)
- C47E8.3 (G-protein coupled receptors family 1 profile domain-containing protein)
- C17H11.1 (G-protein coupled receptors family 1 profile domain-containing protein)
- gst-1 (Glutathione S-transferase P)
- F49F1.14 (Membrane protein UL56)
- W07A12.8 (DapB_N domain-containing protein)
- F17C11.4 (OB domain-containing protein)
- ceh-9 (Homeobox protein ceh-9)
- flp-7 (TPMQRSSMVRF-amide 2)
- F59B8.1 (Daxx;SPX domain-containing protein;uncharacterized protein)
- T01A4.9 (Small integral membrane protein 8)
- nlp-15 (Neuropeptide-Like Protein)
- M7.12 (aralkylamine N-acetyltransferase)
- C13E3.1 (Separase)
- tag-196 (Cathepsin F)
- itm-2 (Integral membrane protein 2)
- cha-1 (Choline O-acetyltransferase)
- del-1 (Amiloride-sensitive sodium channel subunit alpha;Degenerin del-1)
- glb-17 (Globin domain-containing protein)
- fkh-9 (Forkhead transcription factor fkh-9)

Further genes annotated to more specific terms (25):
ceh-100, ceh-14, ceh-21, ceh-30, ceh-38, ceh-39, ceh-41, ceh-44, ceh-48, ceh-58, ceh-74, ceh-82, ceh-88, inx-19, lin-29, lin-41, mps-3, mpz-1, nob-1, oig-1, php-3, unc-17, unc-73, vab-15, zag-1
